Organism: Xenopus laevis
Source: Alliance of Genome Resources disease annotations
Evidence codes: IEA electronic annotation

Associated genes (2):
- pik3ca.L (phosphatidylinositol-4,5-bisphosphate 3-kinase catalytic subunit alpha L homeolog): implicated via orthology, IEA based on PIK3CA (Hsa)
- pik3ca.S (phosphatidylinositol-4,5-bisphosphate 3-kinase catalytic subunit alpha S homeolog): implicated via orthology, IEA based on PIK3CA (Hsa)

Disease: cutaneous Paget's disease
A skin carcinoma that is characterized by infiltration of the skin by neoplastic large cells with abundant pale cytoplasm and large nuclei with prominent nucleoli.
Identifier: DOID:3450
Synonyms: cutaneous Paget disease; Extra Mammary Paget's Disease; extramammary Paget's disease; extra mammary Paget disease; extramammary Paget disease; extra-mammary Pagets disease
Parent terms: is a adenocarcinoma; is a skin carcinoma; is a Ductal, Lobular, and Medullary Neoplasms
